Cell type: Progenitor cell, Undefined
Species: Mus musculus
Database: CellMarker 2.0
Papers: Wnt/beta-catenin mediates radiation resistance of Sca1+ progenitors in an immortalized mammary gland cell line. Journal of cell science 2007 (PMID 17227796) | Methionine sulfoxide reductase A as a marker for isolating subpopulations of stem and progenitor cells used in regenerative medicine. Medical hypotheses 2013 (PMID 23415806) | Genome-Wide CRISPR Screen Identifies Regulators of Mitogen-Activated Protein Kinase as Suppressors of Liver Tumors in Mice. Gastroenterology 2016 (PMID 27956228) | Olig2 regulates terminal differentiation and maturation of peripheral olfactory sensory neurons. Cellular and molecular life sciences : CMLS 2019 (PMID 31758234)
Tissue: Undefined
Condition: normal

Marker genes (5):
- Hmga2 (high mobility group AT-hook 2): experiment (PMID 27956228)
- Methionine sulfoxide reductase A: experiment (PMID 23415806)
- Sox9 (SRY (sex determining region Y)-box 9): experiment (PMID 27956228)
- Ly6a (lymphocyte antigen 6 family member A): reported as Sca-1; experiment (PMID 17227796)
- Sox2 (SRY (sex determining region Y)-box 2): experiment (PMID 31758234)
